InterPro Predicted Protein Domain Annotations
Organism: Homo sapiens
Source: Harmonizome
Protein domains predicted for gene products based on sequence similarity to known domain signatures

## Ribosome-binding ATPase YchF/Obg-like ATPase 1
Genes: OLA1

## Glycine N-acyltransferase, C-terminal
Genes: GLYAT, GLYATL1, GLYATL2, GLYATL3

## Glyceraldehyde 3-phosphate dehydrogenase, NAD(P) binding domain
Genes: GAPDH, GAPDHS

## Disintegrin and metalloproteinase domain-containing protein 10
Genes: ADAM10

## Baculoviral IAP repeat-containing protein 1
Genes: NAIP

## Cytochrome c oxidase, subunit VIIa
Genes: COX7A1, COX7A2, COX7A2L

## Hydroxymethylglutaryl-CoA reductase, class I/II, catalytic domain
Genes: HMGCR

## BRCA2 repeat
Genes: BRCA2

## Pseudouridine synthase I, TruA, C-terminal
Genes: PUS1, PUS3, PUSL1

## 30s ribosomal protein S13, C-terminal
Genes: RPS18

## Mediator complex, subunit Med6
Genes: MED6

## Heat shock 70kDa protein 12B
Genes: HSPA12B

## RNA polymerase Rpb2, domain 3
Genes: POLR1B, POLR2B, POLR3B

## Insulin-like growth factor binding protein 2
Genes: IGFBP2

## Serine rich protein interaction
Genes: BCAR1, CASS4, NEDD9

## Ribosome maturation protein SBDS, conserved site
Genes: SBDS

## RNA polymerase Rpb2, OB-fold
Genes: POLR1B, POLR2B, POLR3B

## Ribosomal protein S2, eukaryotic/archaeal
Genes: RPSA

## RNA polymerase II, Rpb4, core
Genes: CRCP, POLR2D

## Ribosomal protein L1
Genes: RPL10A

## Runx, central domain
Genes: RUNX1, RUNX2, RUNX3

## Probable nicotinate-nucleotide adenylyltransferase
Genes: NMNAT1, NMNAT2, NMNAT3

## Tax1-binding protein 3
Genes: TAX1BP3

## Aromatic amino acid beta-eliminating lyase/threonine aldolase
Genes: GLDC

## Cell morphogenesis protein N-terminal
Genes: FRY, FRYL

## WD40-like Beta Propeller
Genes: THOC3

## Ribonucleotide reductase, class I , alpha subunit
Genes: RRM1

## Prefoldin, subunit 4
Genes: PFDN4

## Arginine-tRNA-protein transferase, C-terminal
Genes: ATE1

## Eyes absent homologue 1
Genes: EYA1

